Ubiquitin mediated proteolysis
Mus musculus, miEAA, KEGG mature

microRNAs (194):
mmu-miR-105, mmu-miR-106a-5p, mmu-miR-106b-5p, mmu-miR-10a-5p, mmu-miR-10b-5p, mmu-miR-1192, mmu-miR-1195, mmu-miR-1199-5p, mmu-miR-124-3p, mmu-miR-1251-5p, mmu-miR-125a-5p, mmu-miR-1264-3p, mmu-miR-129-1-3p, mmu-miR-129-2-3p, mmu-miR-129-5p, mmu-miR-136-5p, mmu-miR-139-5p, mmu-miR-141-3p, mmu-miR-142a-5p, mmu-miR-144-3p, mmu-miR-146a-3p, mmu-miR-146a-5p, mmu-miR-149-5p, mmu-miR-150-5p, mmu-miR-155-3p,
mmu-miR-155-5p, mmu-miR-15a-5p, mmu-miR-17-5p, mmu-miR-181a-5p, mmu-miR-182-5p, mmu-miR-185-5p, mmu-miR-188-3p, mmu-miR-1894-3p, mmu-miR-1894-5p, mmu-miR-1896, mmu-miR-1897-5p, mmu-miR-18a-5p, mmu-miR-18b-5p, mmu-miR-190a-5p, mmu-miR-1912-3p, mmu-miR-1928, mmu-miR-1941-3p, mmu-miR-1953, mmu-miR-1955-3p, mmu-miR-19b-3p, mmu-miR-200a-3p, mmu-miR-20a-5p, mmu-miR-20b-5p, mmu-miR-21a-5p, mmu-miR-221-3p,
mmu-miR-222-3p, mmu-miR-223-3p, mmu-miR-24-3p, mmu-miR-25-3p, mmu-miR-26a-5p, mmu-miR-27a-3p, mmu-miR-27b-3p, mmu-miR-290a-5p, mmu-miR-291a-3p, mmu-miR-292a-5p, mmu-miR-294-3p, mmu-miR-295-3p, mmu-miR-297a-5p, mmu-miR-297b-3p, mmu-miR-297b-5p, mmu-miR-297c-5p, mmu-miR-301a-3p, mmu-miR-301b-3p, mmu-miR-302a-3p, mmu-miR-302b-3p, mmu-miR-302d-3p, mmu-miR-3057-3p, mmu-miR-3058-5p, mmu-miR-3060-3p, mmu-miR-3064-5p,
mmu-miR-3067-5p, mmu-miR-3070-2-3p, mmu-miR-3070-3p, mmu-miR-3082-5p, mmu-miR-3085-3p, mmu-miR-3087-3p, mmu-miR-3089-5p, mmu-miR-3099-3p, mmu-miR-30a-5p, mmu-miR-30c-5p, mmu-miR-30e-5p, mmu-miR-3105-3p, mmu-miR-32-5p, mmu-miR-323-5p, mmu-miR-324-3p, mmu-miR-329-3p, mmu-miR-335-3p, mmu-miR-339-5p, mmu-miR-340-3p, mmu-miR-340-5p, mmu-miR-343, mmu-miR-344d-3p, mmu-miR-344e-3p, mmu-miR-3470b, mmu-miR-3471,
mmu-miR-3472, mmu-miR-3473a, mmu-miR-3473c, mmu-miR-34a-5p, mmu-miR-34b-5p, mmu-miR-350-3p, mmu-miR-362-3p, mmu-miR-362-5p, mmu-miR-363-3p, mmu-miR-367-3p, mmu-miR-376c-3p, mmu-miR-380-3p, mmu-miR-381-3p, mmu-miR-3966, mmu-miR-3969, mmu-miR-410-3p, mmu-miR-425-5p, mmu-miR-431-5p, mmu-miR-450b-5p, mmu-miR-451a, mmu-miR-452-3p, mmu-miR-465a-5p, mmu-miR-465b-5p, mmu-miR-465c-5p, mmu-miR-466a-3p,
mmu-miR-466b-3p, mmu-miR-466c-3p, mmu-miR-466d-3p, mmu-miR-466d-5p, mmu-miR-466e-3p, mmu-miR-466f-3p, mmu-miR-466g, mmu-miR-466h-5p, mmu-miR-466i-3p, mmu-miR-466i-5p, mmu-miR-466j, mmu-miR-466k, mmu-miR-466l-3p, mmu-miR-466l-5p, mmu-miR-466m-5p, mmu-miR-466n-3p, mmu-miR-466n-5p, mmu-miR-466p-3p, mmu-miR-466q, mmu-miR-467f, mmu-miR-467g, mmu-miR-468-3p, mmu-miR-483-5p, mmu-miR-495-3p, mmu-miR-5101,
mmu-miR-5121, mmu-miR-5125, mmu-miR-5126, mmu-miR-5127, mmu-miR-5135, mmu-miR-532-3p, mmu-miR-539-3p, mmu-miR-541-5p, mmu-miR-544-5p, mmu-miR-590-5p, mmu-miR-592-5p, mmu-miR-599, mmu-miR-664-3p, mmu-miR-665-3p, mmu-miR-667-3p, mmu-miR-669a-5p, mmu-miR-669d-5p, mmu-miR-669e-5p, mmu-miR-669f-3p, mmu-miR-669f-5p, mmu-miR-669l-5p, mmu-miR-669m-3p, mmu-miR-669m-5p, mmu-miR-669p-5p, mmu-miR-673-5p,
mmu-miR-679-5p, mmu-miR-681, mmu-miR-682, mmu-miR-686, mmu-miR-692, mmu-miR-694, mmu-miR-706, mmu-miR-743a-3p, mmu-miR-743b-3p, mmu-miR-758-3p, mmu-miR-759, mmu-miR-7b-5p, mmu-miR-804, mmu-miR-881-3p, mmu-miR-882, mmu-miR-9-5p, mmu-miR-92a-3p, mmu-miR-92b-3p, mmu-miR-93-5p
